Organism: Homo sapiens
Source: Harmonizome dataset GO Molecular Function Annotations 2015
Set type: molecular function

Genes (35):
- ANP32E (acidic nuclear phosphoprotein 32 family member E)
- ARPP19 (cAMP regulated phosphoprotein 19)
- CABIN1 (calcineurin binding protein 1)
- ELFN1 (extracellular leucine rich repeat and fibronectin type III domain containing 1)
- ELFN2 (extracellular leucine rich repeat and fibronectin type III domain containing 2)
- ENSA (endosulfine alpha)
- LMTK2 (lemur tail kinase 2)
- PHACTR1 (phosphatase and actin regulator 1)
- PHACTR2 (phosphatase and actin regulator 2)
- PHACTR3 (phosphatase and actin regulator 3)
- PPME1 (protein phosphatase methylesterase 1)
- PPP1R10 (protein phosphatase 1 regulatory subunit 10)
- PPP1R11 (protein phosphatase 1 regulatory inhibitor subunit 11)
- PPP1R14A (protein phosphatase 1 regulatory inhibitor subunit 14A)
- PPP1R14B (protein phosphatase 1 regulatory inhibitor subunit 14B)
- PPP1R14C (protein phosphatase 1 regulatory inhibitor subunit 14C)
- PPP1R14D (protein phosphatase 1 regulatory inhibitor subunit 14D)
- PPP1R17 (protein phosphatase 1 regulatory subunit 17)
- PPP1R1A (protein phosphatase 1 regulatory inhibitor subunit 1A)
- PPP1R1B (protein phosphatase 1 regulatory inhibitor subunit 1B)
- PPP1R1C (protein phosphatase 1 regulatory inhibitor subunit 1C)
- PPP1R2 (protein phosphatase 1 regulatory inhibitor subunit 2)
- PPP1R26 (protein phosphatase 1 regulatory subunit 26)
- PPP1R27 (protein phosphatase 1 regulatory subunit 27)
- PPP1R35 (protein phosphatase 1 regulatory subunit 35)
- PPP1R36 (protein phosphatase 1 regulatory subunit 36)
- PPP1R37 (protein phosphatase 1 regulatory subunit 37)
- PPP1R8 (protein phosphatase 1 regulatory subunit 8)
- PPP1R9B (protein phosphatase 1 regulatory subunit 9B)
- PTN (pleiotrophin)
- SAG (S-antigen visual arrestin)
- SET (SET nuclear proto-oncogene)
- SH3RF2 (SH3 domain containing ring finger 2)
- TESC (tescalcin)
- URI1 (URI1 prefoldin like chaperone)

Gene list: phosphatase inhibitor activity
Stops, prevents or reduces the activity of a phosphatase, an enzyme which catalyzes of the removal of a phosphate group from a substrate molecule. (Gene Ontology, GO_0019212)
Link: http://amigo.geneontology.org/amigo/term/GO:0019212
